Organism: Mus musculus
Source: miEAA, miRTarBase mature

microRNAs (9):
mmu-miR-1195, mmu-miR-1199-5p, mmu-miR-3060-3p, mmu-miR-3089-5p, mmu-miR-376c-3p, mmu-miR-5135, mmu-miR-665-3p, mmu-miR-706, mmu-miR-760-5p

microRNA set: Xpo1
